Organism: Drosophila melanogaster
Source: FlyEnrichr library GO Biological Process GeneRIF Predicted zscore
Set type: genes predicted for the term from their co-expression with genes already linked to it

Genes (107):
2mit 5-HT1A 5-HT2B Ace Actbeta Alk alphaSnap Aplip1 Appl brp CadN Cadps CaMKII CASK Cds chn cmpy comm comt Cow cpo cpx CRMP csw Dap160
DJ-1alpha dlg1 dnc Dop1R1 Dop1R2 Dscam2 eIF4EHP Eip75B Eip93F Fas2 FMRFaR fred futsch Galphao Gfrl Ggamma1 Hr3 Hr4 Hs3st-A Hs3st-B Hsp67Bc jeb kirre lap Lar
Lrp4 mGluR miple1 Mp Nep3 Nlg2 Nlg3 Nrx-1 nSyb nwk Oamb Octalpha2R Pde6 Pdp1 pHCl-1 Pka-C1 Plc21C pre-mod(mdg4)-AD pug Pur-alpha Pvf3 Rab3 RabX4 Rbfox1 Rbp
rg Rh7 robo3 rut Scgbeta Schip1 Sdc Sema1a sgg Sh shakB Shal shep shi side Sidpn Sik2 Sirt4 Snap25 sNPF stmA Syn Syt1 Syt4 Tace
tei Ten-a ths Tob tow tutl unc-104

Set: glycine biosynthetic process from serine (GO:0019264)
